# nuclear inner membrane (GO:0005637)

Organism: Mus musculus
Source: miEAA, GO Annotations indirect mature

microRNAs (85):
- mmu-miR-665-3p
- mmu-miR-194-5p
- mmu-miR-466o-3p
- mmu-miR-146b-5p
- mmu-miR-200a-3p
- mmu-miR-23b-3p
- mmu-miR-694
- mmu-miR-5135
- mmu-miR-24-3p
- mmu-miR-759
- mmu-miR-709
- mmu-miR-669f-3p
- mmu-miR-181a-5p
- mmu-miR-5119
- mmu-miR-484
- mmu-miR-30a-5p
- mmu-miR-804
- mmu-miR-23a-3p
- mmu-miR-362-3p
- mmu-miR-9-5p
- mmu-miR-149-5p
- mmu-miR-324-3p
- mmu-miR-101a-3p
- mmu-miR-342-3p
- mmu-miR-3065-5p
- mmu-miR-19b-3p
- mmu-miR-139-5p
- mmu-miR-26b-5p
- mmu-miR-3082-5p
- mmu-miR-466b-3p
- mmu-miR-29a-3p
- mmu-miR-382-5p
- mmu-miR-5134-5p
- mmu-miR-5098
- mmu-miR-466f-3p
- mmu-miR-873a-5p
- mmu-miR-23b-5p
- mmu-miR-17-5p
- mmu-miR-190a-5p
- mmu-miR-15a-5p
- mmu-miR-384-5p
- mmu-miR-199a-5p
- mmu-miR-30d-5p
- mmu-miR-425-5p
- mmu-miR-3089-5p
- mmu-miR-331-3p
- mmu-miR-490-3p
- mmu-miR-29b-3p
- mmu-miR-1199-5p
- mmu-miR-1942
- mmu-miR-26a-5p
- mmu-miR-136-5p
- mmu-miR-34a-5p
- mmu-miR-297a-5p
- mmu-miR-30b-5p
- mmu-miR-340-5p
- mmu-miR-466c-3p
- mmu-miR-129-5p
- mmu-miR-706
- mmu-miR-7b-5p
- mmu-miR-138-5p
- mmu-miR-1195
- mmu-miR-27a-3p
- mmu-miR-22-3p
- mmu-miR-195a-5p
- mmu-miR-466m-3p
- mmu-miR-466p-3p
- mmu-miR-204-5p
- mmu-miR-466i-3p
- mmu-miR-377-3p
- mmu-miR-27b-3p
- mmu-miR-362-5p
- mmu-miR-329-3p
- mmu-miR-30e-5p
- mmu-miR-140-5p
- mmu-miR-30c-5p
- mmu-miR-3473c
- mmu-miR-1894-5p
- mmu-miR-654-3p
- mmu-miR-29c-3p
- mmu-miR-298-5p
- mmu-miR-199a-3p
- mmu-miR-217-5p
- mmu-miR-223-3p
- mmu-miR-301b-3p
